microRNA set: WP2064 Neural Crest Differentiation
Species: Homo sapiens
Database: miEAA, miRWalk Pathways mature

microRNAs (135):
hsa-let-7a-5p, hsa-let-7b-5p, hsa-let-7c, hsa-let-7c-5p, hsa-let-7d-5p, hsa-let-7e, hsa-let-7e-5p, hsa-let-7f-5p, hsa-let-7g-5p, hsa-miR-1-3p, hsa-miR-100-5p, hsa-miR-101-3p, hsa-miR-103a-3p, hsa-miR-106a-5p, hsa-miR-107, hsa-miR-10a-5p, hsa-miR-10b-5p, hsa-miR-122-5p, hsa-miR-1226-3p, hsa-miR-124-3p, hsa-miR-125b-5p, hsa-miR-128-3p, hsa-miR-129-5p, hsa-miR-130b-3p, hsa-miR-130b-5p,
hsa-miR-132-3p, hsa-miR-133b, hsa-miR-135a-5p, hsa-miR-137-3p, hsa-miR-138-5p, hsa-miR-141-3p, hsa-miR-144-3p, hsa-miR-145-5p, hsa-miR-146a-5p, hsa-miR-146b-5p, hsa-miR-148b-3p, hsa-miR-150-5p, hsa-miR-153-3p, hsa-miR-155-5p, hsa-miR-15a-5p, hsa-miR-16-5p, hsa-miR-17-3p, hsa-miR-17-5p, hsa-miR-181a-5p, hsa-miR-181b-5p, hsa-miR-181c-5p, hsa-miR-182-5p, hsa-miR-183-5p, hsa-miR-186-5p, hsa-miR-18a-3p,
hsa-miR-18a-5p, hsa-miR-192-5p, hsa-miR-193b-3p, hsa-miR-194-5p, hsa-miR-196a-5p, hsa-miR-196b-5p, hsa-miR-198, hsa-miR-199a-5p, hsa-miR-199b-5p, hsa-miR-19b-1-5p, hsa-miR-19b-3p, hsa-miR-200a-3p, hsa-miR-200b-3p, hsa-miR-200c-3p, hsa-miR-203a-3p, hsa-miR-204-5p, hsa-miR-206, hsa-miR-208a-3p, hsa-miR-20a-5p, hsa-miR-21-5p, hsa-miR-210-3p, hsa-miR-214-3p, hsa-miR-215-5p, hsa-miR-218-5p, hsa-miR-221-3p,
hsa-miR-222-3p, hsa-miR-223-3p, hsa-miR-23a-3p, hsa-miR-23b-3p, hsa-miR-24-3p, hsa-miR-25-3p, hsa-miR-26a-5p, hsa-miR-26b-5p, hsa-miR-27a-3p, hsa-miR-27b-3p, hsa-miR-27b-5p, hsa-miR-296-3p, hsa-miR-30a-5p, hsa-miR-30b-5p, hsa-miR-30c-5p, hsa-miR-30d-5p, hsa-mir-31, hsa-miR-31-5p, hsa-miR-320a-3p, hsa-miR-320b, hsa-miR-320c, hsa-miR-324-3p, hsa-miR-324-5p, hsa-miR-326, hsa-miR-331-3p,
hsa-miR-335-5p, hsa-miR-340-5p, hsa-miR-34a-5p, hsa-miR-34b-3p, hsa-miR-34b-5p, hsa-miR-34c-5p, hsa-miR-375-3p, hsa-miR-378a-3p, hsa-miR-421, hsa-miR-423-3p, hsa-miR-423-5p, hsa-miR-424-5p, hsa-miR-425-5p, hsa-miR-429, hsa-miR-449a, hsa-miR-449c-5p, hsa-miR-451a, hsa-miR-484, hsa-miR-520h, hsa-miR-524-5p, hsa-miR-532-3p, hsa-miR-545-3p, hsa-miR-615-3p, hsa-miR-630, hsa-miR-744-5p,
hsa-miR-769-3p, hsa-miR-769-5p, hsa-miR-877-3p, hsa-miR-9-3p, hsa-miR-9-5p, hsa-miR-92a-3p, hsa-miR-93-5p, hsa-miR-96-5p, hsa-miR-98-5p, hsa-miR-99a-5p
